Organism: Rattus norvegicus
Source: PANTHER Pathway, Enrichment Map gene sets
Note: members projected from human orthologs

Genes (115):
Akt2, Araf, Arhgap1, Arhgap10, Arhgap12, Arhgap15, Arhgap26, Arhgap4, Arhgap42, Arhgap5, Arhgap8, Arhgap9, Braf, Chuk, Ehf, Elf1, Elf2, Elf3, Elf4, Elf5, Elk1, Elk4, Elp1, Erf, Erg,
Ets1, Etv3, Fev, Fli1, Fos, Gab1, Gab2, Gabpa, Grap, Grap2, Grb2, Gsk3a, Gsk3b, Hras, Ikbkb, Itpr1, Itpr2, Itpr3, Jak1, Jak2, Jak3, Jun, Map2k1, Map2k2, Map3k2,
Map3k4, Mapk1, Mapk10, Mapk15, Mapk3, Mapk6, Mapk8, Mapkapk2, Mknk1, Mknk2, Myc, Nck1, Nck2, Nin, Ninl, Nras, Ophn1, Pdgfa, Pdgfb, Pdgfra, Pdgfrb, Pdgfrl, Pdpk1, Pik3c3, Pik3cb,
Pik3cd, Pik3cg, Pik3r1, Pik3r2, Pik3r3, Pik3r5, Pkn2, Plcg1, Plcg2, Prkca, Rab11b, Raf1, Rasa1, Rasa2, Rerg, Rps6ka1, Rps6ka2, Rps6ka3, Rps6ka5, Rps6ka6, Rps6kc1, Shc1, Shc2, Shc3, Sos1,
Spdef, Srf, Srgap1, Srgap3, Stat1, Stat2, Stat3, Stat4, Stat5a, Stat5b, Stat6, Usf2, Vav1, Vav2, Vav3

Pathway: PDGF signaling pathway
Identifier: P00047
